negative regulation of thrombin-activated receptor signaling pathway
Homo sapiens, miEAA, miRPathDB GO Biological process mature

microRNAs (5):
- hsa-miR-34c-5p
- hsa-miR-31-5p
- hsa-miR-425-5p
- hsa-miR-101-3p
- hsa-miR-34a-5p
